# embryonic behavior variant

Organism: Caenorhabditis elegans
Source: WormBase phenotype annotations

Activity characteristic of an embryo is altered compared to control.

Genes whose perturbation gives this phenotype (1):
- tlf-1 (TATA box-binding protein-like 1): (RNAi) WBPaper00004351

Identifier: WBPhenotype:0000820
Parent terms: is a developmental behavior variant
